GO term: thyrotropin-releasing hormone receptor binding
Species: Gallus gallus
Database: Gene Ontology annotations
Description: Binding to a receptor for thyrotropin-releasing hormone, a tripeptide hormone that is produced by the hypothalamus and stimulates the release of thyroid-stimulating hormone (TSH) and prolactin by the anterior pituitary.
Identifier: GO:0031531
Synonyms: thyrotropin releasing hormone receptor binding
Parent terms: is a G protein-coupled receptor binding; is a peptide hormone receptor binding
Aspect: molecular function
Evidence codes: IEA electronic annotation

Genes annotated directly (2):
- GPHB5 (glycoprotein hormone beta 5): enables, IEA
- PSMC5 (proteasome 26S subunit, ATPase 5): enables, IEA
